Organism: Xenopus laevis
Source: Alliance of Genome Resources disease annotations
Evidence codes: IEA electronic annotation

Associated genes (4):
- nefl.L (neurofilament light chain L homeolog): marker via orthology, IEA based on NEFL (Hsa)
- nefl.S (neurofilament light chain S homeolog): marker via orthology, IEA based on NEFL (Hsa)
- prnp.L (prion protein L homeolog): implicated via orthology, IEA based on PRNP (Hsa)
- prnp.S (prion protein S homeolog): implicated via orthology, IEA based on PRNP (Hsa)

Disease: fatal familial insomnia
A prion disease that is characterized by insomnia, hallucinations, dementia and death, located in the brain.
Identifier: DOID:0050433
Synonyms: familial fatal insomnias; FFI
Parent terms: is a prion disease; is a Sleep Initiation and Maintenance Disorders
